Set: GOBP_MACROMOLECULE_CATABOLIC_PROCESS
Species: Homo sapiens
Database: MSigDB 2026.2.Hs, GO biological process
Description: macromolecule catabolic process
Exact source: GO:0009057

Members (1636):
A1CF, ABCA2, ABHD10, ABHD17A, ABHD17B, ABHD17C, ACR, ADAM10, ADAM8, ADAM9, ADAMTS12, ADAMTS13, ADAMTS20, ADAMTS4, ADAMTS7, ADARB2, ADCY10, ADGRB1, ADRA2A, ADRM1, AFG1L, AFG2B, AFG3L2, AGAP2, AGAP3,
AGL, AGO1, AGO2, AGO3, AGO4, AKIRIN2, AKR1E2, AKT1, ALAD, ALKBH5, ALYREF, AMBP, AMBRA1, AMER1, AMFR, AMN1, ANAPC1, ANAPC10, ANAPC11, ANAPC13, ANAPC15, ANAPC16, ANAPC2, ANAPC4, ANAPC5,
ANAPC7, ANG, ANGEL1, ANGEL2, ANKIB1, ANKRD9, ANKZF1, ANXA2, AOAH, APC, APC2, APEX1, APOBEC1, APOC2, APOE, APP, APPBP2, AQP11, ARAF, AREL1, ARHGAP5-AS1, ARID5A, ARIH1, ARIH2, ARK2N,
ARMC5, ARMC8, ARRB1, ARRB2, ARRDC1, ARSB, ASB1, ASB11, ASB15, ASB16, ASB18, ASB2, ASB5, ASB7, ASB9, ASCC2, ASCC3, ASPSCR1, ATE1, ATF6, ATG12, ATG2A, ATG2B, ATG3, ATG5,
ATG7, ATM, ATP13A2, ATP5IF1, ATRAID, ATXN3, ATXN3L, AUP1, AXIN1, AXIN2, AZIN1, AZIN2, BAG2, BAG3, BAG5, BAG6, BAP1, BARD1, BAX, BBS7, BCAP29, BCAP31, BCLAF1, BECN1, BECN2,
BFAR, BICC1, BIRC2, BLOC1S2, BMAL1, BNIP3, BNIP3L, BOLL, BRSK2, BTG2, BTK, BTRC, C1QBP, C4BPA, C4BPB, CACNG7, CACUL1, CALR, CALR3, CAMLG, CANX, CAPN2, CAPN3, CAPRIN1, CARHSP1,
CASC3, CASP3, CASP7, CASP8, CAV1, CAV3, CBFA2T3, CBL, CBLC, CBX4, CCAR2, CCDC22, CCDC47, CCDC6, CCIN, CCNF, CD44, CD81, CDC16, CDC20, CDC20B, CDC23, CDC26, CDC27, CDC34,
CDH1, CDK1, CDK2, CDK5RAP3, CDKN1B, CDKN2A, CEACAM1, CEBPA, CECR2, CELA2A, CELA2B, CELF1, CEMIP, CEMIP2, CENATAC, CHEK2, CHFR, CHI3L1, CHI3L2, CHIA, CHIT1, CHMP1A, CHMP1B, CHMP2A, CHMP2B,
CHMP3, CHMP4A, CHMP4B, CHMP4BP1, CHMP4C, CHMP5, CHMP6, CHMP7, CIDEA, CIRBP, CLGN, CLN3, CLN5, CLN6, CLN8, CLOCK, CLPP, CLPX, CLU, CMA1, CNOT1, CNOT10, CNOT11, CNOT12, CNOT2,
CNOT3, CNOT4, CNOT6, CNOT6L, CNOT7, CNOT8, CNOT9, COMMD1, COP1, COPS3, CPA1, CPA2, CPEB3, CPN1, CPSF2, CPSF3, CRBN, CREBRF, CRYZ, CSDC2, CSDE1, CSNK1A1, CSNK1D, CSNK1E, CSNK2A1,
CSNK2A2, CSNK2A3, CSNK2B, CST3, CST7, CSTF2, CTBS, CTIF, CTNNB1, CTRL, CTSA, CTSB, CTSC, CTSD, CTSF, CTSH, CTSK, CTSL, CTSO, CTSS, CTSV, CTSW, CTSZ, CUL1, CUL2,
CUL3, CUL4A, CUL4B, CUL5, CUL7, CUL9, CYP51A1, DAB2, DAB2IP, DACT1, DAOA, DAZ1, DAZ2, DAZ3, DAZ4, DAZL, DBR1, DCAF1, DCAF11, DCAF12, DCAF13, DCP1A, DCP1B, DCP2, DCPS,
DCST1, DDA1, DDB1, DDI1, DDI2, DDIT3, DDRGK1, DDX49, DDX5, DDX6, DEDD2, DENND3, DERL1, DERL2, DERL3, DESI1, DET1, DFFA, DFFB, DHX34, DHX36, DHX9, DICER1, DIS3, DIS3L,
DIS3L2, DKC1, DMAC2, DMWD, DNA2, DNAAF4, DNAJB12, DNAJB2, DNAJB9, DNAJC10, DNASE1, DNASE1L1, DNASE1L2, DNASE1L3, DNASE2, DNASE2B, DND1, DNM3OS, DPP7, DTL, DTX1, DTX2, DTX3, DTX3L, DTX4,
DVL1, DXO, E2F1, ECPAS, ECRG4, ECSCR, EDC3, EDC4, EDEM1, EDEM2, EDEM3, EEF1A1, EEF1A2, EGF, EGFR, EGLN2, EIF3E, EIF3H, EIF4A3, EIF4E2, EIF4ENIF1, ELAC2, ELANE, ELAVL1, ELAVL4,
ELOB, ELOC, ENC1, ENDOG, ERCC8, ERLEC1, ERLIN1, ERLIN2, ERN1, ERN2, EXOG, EXOSC1, EXOSC10, EXOSC2, EXOSC3, EXOSC4, EXOSC5, EXOSC6, EXOSC7, EXOSC8, EXOSC9, EZR, F8A1, F8A2, F8A3,
FAF1, FAF2, FAM76B, FAM8A1, FAP, FASTK, FASTKD1, FASTKD2, FASTKD3, FASTKD4, FASTKD5, FAU, FBH1, FBLL1, FBXL12, FBXL13, FBXL14, FBXL15, FBXL16, FBXL17, FBXL18, FBXL19, FBXL2, FBXL20, FBXL21P,
FBXL22, FBXL3, FBXL4, FBXL5, FBXL6, FBXL7, FBXL8, FBXO10, FBXO11, FBXO15, FBXO16, FBXO17, FBXO2, FBXO21, FBXO22, FBXO24, FBXO25, FBXO27, FBXO28, FBXO3, FBXO30, FBXO31, FBXO32, FBXO33, FBXO34,
FBXO36, FBXO38, FBXO39, FBXO4, FBXO40, FBXO41, FBXO42, FBXO43, FBXO44, FBXO45, FBXO46, FBXO47, FBXO48, FBXO5, FBXO6, FBXO7, FBXO8, FBXO9, FBXW10, FBXW11, FBXW12, FBXW2, FBXW4, FBXW5, FBXW7,
FBXW8, FBXW9, FEM1A, FEM1B, FEM1C, FEN1, FGF2, FHIT, FLNA, FMN2, FMR1, FOXF2, FOXL2, FOXO1, FOXRED2, FTO, FURIN, FUS, FXR1, FXR2, FZR1, GAA, GABARAP, GABARAPL1, GABARAPL2,
GALNS, GAN, GBA1, GDNF, GET4, GFAP, GGA3, GID4, GID8, GIGYF1, GIGYF2, GIPC1, GIT1, GLB1, GLMN, GNA12, GNS, GPC1, GPC3, GPRASP1, GPX1, GRSF1, GSK3A, GSK3B, GSPT1,
GTPBP1, GTSF1, GUSB, GZMA, GZMB, HACE1, HAMP, HBS1L, HDAC6, HECTD1, HECTD3, HECW1, HECW2, HELZ, HERC2, HERC3, HERC4, HERC5, HERC6, HERPUD1, HEXA, HEXB, HFE, HGS, HGSNAT,
HIPK2, HM13, HMGCR, HMMR, HNRNPA0, HNRNPAB, HNRNPC, HNRNPD, HNRNPU, HOTTIP, HPSE, HPSE2, HSP90AA1, HSP90AB1, HSP90B1, HSPA1A, HSPA1B, HSPA5, HSPA8, HSPBP1, HTRA2, HUWE1, HYAL1, HYAL2, HYAL3,
HYAL4, IDE, IDS, IDUA, IFI27, IFNG, IGF2BP1, IGF2BP2, IGF2BP3, IKBKE, IKBKG, IL10, IL17RA, IL1B, IL6, INS, INTS1, INTS10, INTS11, INTS12, INTS13, INTS14, INTS15, INTS2, INTS3,
INTS4, INTS5, INTS6, INTS7, INTS8, INTS9, IPP, IRAK3, IREB2, IRGQ, ISG15, ISG20, ITCH, IVNS1ABP, JKAMP, KAT2A, KAT2B, KAT5, KBTBD12, KBTBD13, KBTBD2, KBTBD3, KBTBD4, KBTBD6, KBTBD7,
KBTBD8, KCMF1, KCNE2, KCTD10, KCTD13, KCTD17, KCTD2, KCTD21, KCTD5, KCTD6, KDM2A, KDM2B, KEAP1, KHNYN, KHSRP, KIF12, KIF14, KIF16B, KLF1, KLHDC1, KLHDC10, KLHDC2, KLHDC3, KLHL1, KLHL10,
KLHL11, KLHL12, KLHL13, KLHL14, KLHL15, KLHL17, KLHL18, KLHL2, KLHL20, KLHL21, KLHL22, KLHL23, KLHL24, KLHL25, KLHL26, KLHL28, KLHL29, KLHL3, KLHL30, KLHL31, KLHL32, KLHL34, KLHL35, KLHL36, KLHL38,
KLHL4, KLHL40, KLHL41, KLHL42, KLHL5, KLHL6, KLHL7, KLHL8, KLHL9, L1TD1, L3MBTL3, LAMP2, LAMP3, LAPTM4B, LAPTM5, LARP1, LARP1B, LARP4B, LATS1, LDLR, LGMN, LIAT1, LIN28A, LIN28B, LMO7,
LNX1, LONP1, LONP2, LONRF2, LRP1, LRP2, LRPPRC, LRRC58, LRRC75A, LRRK2, LRSAM1, LSM1, LSM10, LSM11, LSM14B, LSM2, LSM3, LSM4, LSM5, LSM6, LSM7, LTN1, LYG1, LYG2, LYPLA1,
LYVE1, LZTR1, MAD2L1, MAD2L2, MAEA, MAGEA2, MAGEA2B, MAGEC2, MAGEF1, MAGOH, MAGOHB, MALT1, MAN1A1, MAN1A2, MAN1B1, MAN1C1, MAN2B1, MAN2B2, MANBA, MAP1A, MAPK14, MAPK9, MAPKAPK2, MARCHF2, MARCHF6,
MARCHF7, MARCHF8, MDM2, MDM4, MEIOC, METTL1, METTL14, METTL16, METTL3, METTL4, MEX3D, MGAM, MGAT3, MIB1, MIDN, MIR1-1, MIR100, MIR103B1, MIR106A, MIR106B, MIR125A, MIR125B1, MIR128-1, MIR130A, MIR130B,
MIR133A1, MIR135B, MIR137, MIR140, MIR142, MIR145, MIR146A, MIR149, MIR151A, MIR181A2, MIR181B1, MIR181C, MIR181D, MIR185, MIR18A, MIR190B, MIR191, MIR192, MIR193A, MIR195, MIR199B, MIR19A, MIR19B1, MIR200B, MIR200C,
MIR203A, MIR204, MIR206, MIR20A, MIR20B, MIR210, MIR211, MIR212, MIR214, MIR223, MIR23A, MIR24-1, MIR26B, MIR27A, MIR27B, MIR29B1, MIR302A, MIR302C, MIR30B, MIR320A, MIR326, MIR329-1, MIR337, MIR340, MIR342,
MIR34B, MIR365A, MIR373, MIR423, MIR424, MIR4286, MIR483, MIR485, MIR486-1, MIR491, MIR495, MIR497, MIR501, MIR517A, MIR517C, MIR519A1, MIR519D, MIR520C, MIR543, MIR544A, MIR562, MIR608, MIR625, MIR655, MIR663A,
MIR665, MIR708, MIR885, MIR9-1, MIR93, MIR96, MIR98, MIRLET7A1, MIRLET7B, MIRLET7C, MIRLET7E, MKLN1, MKRN2, MME, MMP12, MMP14, MMP2, MMP3, MOV10, MRTO4, MSN, MTA1, MTDH, MTMR2, MTOR,
MTPAP, MTREX, MUS81, MVB12A, MVB12B, MYCBP2, MYD88, MYLIP, N4BP1, N4BP2, NAF1, NAGLU, NANOS1, NANOS2, NANOS3, NBAS, NBDY, NCBP1, NCBP2, NCBP2L, NCCRP1, NDFIP1, NDFIP2, NDUFA13, NEAT1,
NEDD4, NEDD4L, NEDD8, NELL1, NEMF, NEU2, NEU4, NEURL3, NFE2L2, NGLY1, NHLRC1, NHLRC3, NICOL1, NKD1, NKD2, NME1, NME5, NME7, NME8, NOCT, NOP53, NORAD, NOS2, NOTCH1, NOTUM,
NPLOC4, NPM1, NQO1, NR1D1, NRDC, NRDE2, NSF, NSFL1C, NSUN2, NSUN4, NT5C3B, NTAN1, NUB1, NUDT12, NUDT15, NUDT16, NUPR1, NYNRIN, OAZ1, OAZ2, OAZ3, ODC1, OGA, OGT, OIP5-AS1,
OMA1, OPHN1, OS9, OSBPL7, OTUD7A, OTUD7B, OVGP1, OXA1L, PABIR1, PABIR2, PABIR3, PABPC1, PABPC4, PABPN1, PABPN1L, PACSIN3, PAIP1, PAN2, PAN3, PANO1, PAQR3, PARK7, PARN, PATL1, PATL2,
PCBP2, PCBP4, PCNP, PCSK5, PCSK9, PCYOX1, PCYOX1L, PDCL3, PDE12, PDE6C, PDLIM2, PELI1, PELO, PEX10, PEX12, PGLYRP1, PGLYRP2, PGLYRP3, PGLYRP4, PGM1, PGM2, PGPEP1, PHAX, PHB1, PHF20L1,
PHKA1, PHKB, PHKG1, PHKG2, PIAS1, PIAS4, PIK3R4, PIN1, PINK1, PISD, PITRM1, PIWIL1, PIWIL2, PJA1, PJA2, PKD1, PKP1, PKP3, PLAA, PLBD1, PLEKHN1, PLK1, PLK2, PLK3, PMAIP1,
PML, PNLDC1, PNN, PNPT1, PNRC1, PNRC2, POP1, PPEF1, PPP1CA, PPP1R11, PPP1R3B, PPP1R8, PPP2CA, PPP2R1A, PPP2R3A, PPP2R5C, PPT1, PRAME, PRAMEF1, PRAMEF10, PRAMEF11, PRAMEF12, PRAMEF13, PRAMEF14, PRAMEF15,
PRAMEF17, PRAMEF18, PRAMEF19, PRAMEF2, PRAMEF20, PRAMEF22, PRAMEF25, PRAMEF26, PRAMEF27, PRAMEF33, PRAMEF4, PRAMEF5, PRAMEF6, PRAMEF7, PRAMEF8, PRAMEF9, PRICKLE1, PRKACA, PRKCA, PRKCD, PRKCG, PRKN, PRMT6, PRPF19, PRR5L,
PRRC2A, PRRC2B, PRSS16, PSEN1, PSMA1, PSMA2, PSMA3, PSMA4, PSMA5, PSMA6, PSMA7, PSMA8, PSMB1, PSMB10, PSMB11, PSMB2, PSMB3, PSMB4, PSMB5, PSMB6, PSMB7, PSMB8, PSMB9, PSMC1, PSMC2,
PSMC3, PSMC4, PSMC5, PSMC6, PSMD1, PSMD10, PSMD11, PSMD12, PSMD13, PSMD14, PSMD2, PSMD3, PSMD4, PSMD6, PSMD7, PSMD8, PSMD9, PSME1, PSME2, PSME3, PSME3IP1, PSME4, PSMF1, PTEN, PTK2,
PTK2B, PTPN1, PTPN23, PTPN3, PUM1, PUM2, PYGB, PYGL, PYGM, PYHIN1, PYM1, QKI, QRICH2, RAB12, RAB40A, RAB40B, RAB40C, RAB7A, RACK1, RAD23A, RAD23B, RANBP10, RANBP9, RB1CC1, RBBP6,
RBCK1, RBM24, RBM26, RBM27, RBM33, RBM38, RBM46, RBM47, RBM7, RBM8A, RBX1, RC3H1, RC3H2, RCHY1, RCN3, RDX, REXO2, REXO4, RFFL, RFPL1, RGP1, RHBDD1, RHBDD2, RHBDF1, RHOBTB2,
RHOBTB3, RIC1, RIDA, RILP, RIOK3, RLIM, RMND5A, RMND5B, RNASE2, RNASE3, RNASE6, RNASEH1, RNASEH2A, RNASEH2B, RNASEH2C, RNASET2, RNF10, RNF103, RNF11, RNF111, RNF114, RNF115, RNF121, RNF122, RNF123,
RNF125, RNF126, RNF128, RNF139, RNF14, RNF144A, RNF144B, RNF145, RNF146, RNF151, RNF166, RNF167, RNF168, RNF175, RNF180, RNF181, RNF185, RNF186, RNF187, RNF19A, RNF19B, RNF20, RNF213, RNF216, RNF217,
RNF25, RNF26, RNF34, RNF4, RNF40, RNF41, RNF43, RNF5, RNF6, RNF7, RNF8, RNFT1, RNFT2, RNH1, RNPS1, ROCK1, ROCK2, RPGR, RPL11, RPL23, RPL5, RPS27A, RPS7, RSPRY1, RYBP,
SACK1D, SAMD4A, SAMD4B, SAYSD1, SEC22B, SEC61B, SEL1L, SEL1L2, SELENOS, SEM1, SENP1, SERBP1, SERPINB12, SET, SETMAR, SF3B3, SGSH, SGSM3, SGTA, SH3BGRL, SH3D19, SH3GLB1, SH3RF2, SHARPIN, SIAH1,
SIAH2, SIAH3, SIDT2, SIK2, SIRT1, SIRT2, SIRT6, SKIC2, SKIC3, SKIC8, SKP1, SKP2, SLC11A1, SLC6A17, SLC6A7, SLC9A1, SLFN12, SLFN12L, SLFN13, SLFN14, SLFN5, SLIRP, SMAD3, SMAD4, SMAD6,
SMAD7, SMG1, SMG5, SMG6, SMG7, SMG8, SMG9, SMURF1, SMURF2, SNCA, SND1, SNF8, SNIP1, SNRNP70, SNRPB, SNRPD3, SNRPE, SNRPF, SNRPG, SNW1, SNX1, SNX12, SNX25, SNX3, SNX33,
SNX5, SNX9, SOCS2, SOCS4, SOCS5, SOCS6, SOCS7, SORL1, SOX17, SPAM1, SPATA18, SPOP, SPOPL, SPSB1, SPSB2, SPSB3, SPSB4, SQSTM1, SRSF1, SSB, STAB2, STAM, STAM2, STBD1, STK31,
STK33, STT3B, STUB1, STX5, STYX, SULF1, SULF2, SUMO1, SUMO2, SUPV3L1, SVIP, SWT1, SYMPK, SYNCRIP, SYVN1, TAF1, TAF15, TAF9, TARDBP, TBL1X, TBL1XR1, TBX21, TCF25, TCIRG1, TENT2,
TENT4A, TENT4B, TENT5A, TENT5B, TENT5C, TENT5D, TESK1, TF, TGFB1, TGFB1I1, THORLNC, THRAP3, TIMP1, TIMP2, TIMP3, TIMP4, TIPARP, TIRAP, TLK2, TMEM126A, TMEM129, TMEM259, TMEM67, TMEM9, TMF1,
TMTC3, TMUB1, TMUB2, TMX1, TNF, TNFAIP1, TNFAIP3, TNFRSF1B, TNFSF12, TNRC6A, TNRC6B, TNRC6C, TOB1, TOLLIP, TOM1L1, TOPORS, TOR1A, TPP1, TRAF2, TRAF3IP2, TRAF4, TRAF5, TRAF7, TRDMT1, TREM2,
TREX1, TREX2, TRIB1, TRIB2, TRIB3, TRIM13, TRIM2, TRIM21, TRIM24, TRIM25, TRIM26, TRIM28, TRIM3, TRIM31, TRIM32, TRIM36, TRIM39, TRIM40, TRIM45, TRIM48, TRIM58, TRIM71, TRIM72, TRIM9, TRIP12,
TRIP4, TRIR, TRNT1, TRPC4AP, TSG101, TSPAN15, TSPAN17, TSPAN5, TTC3, TTC36, TTC5, TUT1, TUT4, TUT7, UBA1, UBA52, UBA6, UBAC1, UBAC2, UBAP1, UBAP1L, UBB, UBC, UBD, UBE2A,
UBE2B, UBE2C, UBE2D1, UBE2D2, UBE2D3, UBE2D4, UBE2E1, UBE2G1, UBE2G2, UBE2H, UBE2I, UBE2J1, UBE2J2, UBE2K, UBE2L3, UBE2L5, UBE2L6, UBE2N, UBE2R2, UBE2S, UBE2U, UBE2W, UBE3A, UBE3B, UBE3C,
UBE3D, UBE4A, UBE4B, UBL4A, UBL7, UBQLN1, UBQLN2, UBQLN3, UBQLN4, UBQLNL, UBR1, UBR2, UBR3, UBR4, UBR5, UBR7, UBXN1, UBXN10, UBXN11, UBXN2A, UBXN2B, UBXN4, UBXN6, UBXN7, UBXN8,
UCHL1, UCHL3, UCHL5, UFD1, UFL1, UFSP2, UHRF1, UPF1, UPF2, UPF3A, UPF3B, USE1, USP13, USP14, USP17L24, USP17L6P, USP19, USP25, USP26, USP28, USP33, USP38, USP44, USP5, USP7,
USP8, USP9X, UTP25, UVRAG, VCP, VCPKMT, VGLL4, VHL, VIM, VIP, VMA12, VMA22, VPS11, VPS13A, VPS25, VPS28, VPS35, VPS36, VPS37A, VPS37B, VPS37C, VPS37D, VPS4A, VPS4B, VPS54,
WAC, WDR20, WDR26, WDR45, WDR45B, WDR77, WDR81, WDR82, WDR91, WFS1, WIPI1, WIPI2, WNT5A, WWP1, WWP2, XBP1, XPO1, XRN1, XRN2, YBX1, YBX3, YME1L1, YOD1, YPEL5, YTHDF1,
YTHDF2, YTHDF3, ZAR1, ZC3H12A, ZC3H12B, ZC3H12C, ZC3H12D, ZC3H14, ZC3H18, ZC3H3, ZC3H4, ZC3HAV1, ZCCHC17, ZCCHC7, ZCCHC8, ZDHHC2, ZER1, ZFAND2A, ZFAND2B, ZFC3H1, ZFP36, ZFP36L1, ZFP36L2, ZNF268, ZNF418,
ZNF574, ZNF598, ZNRD2, ZNRF1, ZNRF2, ZNRF3, ZNRF4, ZPR1, ZRANB1, ZSWIM8, ZYG11B
